# positive regulation by virus of viral protein levels in host cell

Organism: Canis lupus familiaris
Source: Gene Ontology annotations
Aspect: biological process
Evidence codes: IEA electronic annotation

Any process where the infecting virus increases the levels of viral proteins in a cell.

Genes annotated directly (3):
- DDB1 (damage specific DNA binding protein 1): involved in, IEA
- HACD3 (3-hydroxyacyl-CoA dehydratase 3): involved in, IEA
- TBC1D20 (TBC1 domain family member 20): involved in, IEA

Identifier: GO:0046726
Synonyms: positive regulation of viral protein levels; up regulation of viral protein levels in host cell; up-regulation of viral protein levels in host cell; upregulation of viral protein levels in host cell
Parent terms: is a regulation by virus of viral protein levels in host cell; is a positive regulation of viral process
